# Muscularis cell, Lung

Organism: Homo sapiens
Source: CellMarker 2.0
Tissue: Lung
Condition: normal

Marker genes (2):
- ACTA2 (actin alpha 2, smooth muscle): experiment (PMID 31892341)
- TAGLN (transgelin): experiment (PMID 31892341)

Papers: scRNA-seq assessment of the human lung, spleen, and esophagus tissue stability after cold preservation. Genome biology 2020 (PMID 31892341)
